# TBC1D15

Organism: Homo sapiens
Source: Enrichr library BioPlex 2017
Set type: proteins that physically interact with the named protein or belong to its complex
Resource: http://bioplex.hms.harvard.edu/

Genes (26):
FLOT2, HTR2C, MRS2, VTI1B, UBXN8, CCNH, STX12, ST3GAL4, SLC30A9, CCDC121, UBAC2, ATF6B, UXS1, ALDH3A2, PNKD, TNFRSF1A, DNM2, ENTREP1, TBC1D17, PACC1, SPINT2, DNM1, UTP15, CAMLG, GRAMD4,
KIF22
